Organism: Homo sapiens
Source: Enrichr library Rummagene kinases
Set type: gene sets mined from supplementary tables of open-access papers
Resource: https://rummagene.com/

Genes (64):
C8orf44-SGK3, PI4KA, PI4KB, PIK3CG, PIK3R1, PIK3R4, PIM1, PIM2, PKN1, PMS1, PPP1R1B, PRKAA2, PRKAR1A, PRKCA, PRKCB, PRKCD, PRKCG, PRKCH, PRKCI, PRKCQ, PRKCZ, PRKD1, PRKD2, PRKDC, PRP4K,
PTCH1, PTEN, PTK2, PTK2B, PTK6, PTPN11, RAF1, RASSF1, RB1, RECQL4, REG1A, REG1B, RET, RIOK1, RIOK2, RIOK3, ROCK1, ROCK2, ROR1, ROR2, ROS1, RPS6KA2, RPS6KA3, RUNX1, SGK1,
SGK2, SGK3, SIK2, SMAD4, SMARCB1, SMG1, SMO, SNRK, SOCS1, SPARC, SPEG, SRC, SRPK2, SSTR1

Gene set: PMC3152520-1479-5876-9-119-S2.XLS-Sheet1-PIK3CD PIK3CD
Study: PMC3152520
